ZNF688 (zinc finger protein 688)
Homo sapiens, ChEA3, Enrichr query co-occurrence library

Content: the 300 genes that most often appear with the factor in gene lists submitted for enrichment analysis

Co-occurring genes (294):
BHLHE40, NCOA3, PRXL2A, ZNF768, GDF15, H2AX, DDR2, FOS, HOOK2, PPDPF, ZNF48, EGR1, NUPR1, TNFRSF14, DNAJC4, PRR14, DNPEP, VSIG2, SRCAP, RABEP2, GC, PFKFB3, AGPAT2, ZNF764, ITM2C,
ZNF747, ZNF689, PPP1R15A, DCTPP1, BAD, VEGFB, RPS19BP1, FBRS, ZFP36L1, FKBP2, SOX4, CEBPB, ZNF771, NUDT22, CTDSP2, TRAF3, B3GNT2, MACROD1, TTYH3, ICAM1, CSTB, MRPL41, P4HTM, TBC1D10B, OSER1,
PRR7, CTDSP1, FTH1, POLR1G, SMIM29, LFNG, CCL2, CTSD, NDUFAF3, NAGLU, SEPHS2, AP2S1, PHGDH, ATF4, ZNF785, JUNB, LMNA, DDIT4, SMAD7, S100A10, CD2BP2, EGR2, DDOST, CXCL2, ABCB1,
DIPK1B, MXD3, TRIB1, JUND, JUN, WSB1, GPR137, AURKAIP1, MRPS12, RPS6KA2, P4HA2, CCDC85B, TRPT1, FOSL2, HSPB1, ITGAL, PRDX5, PKN1, TMEM9, ATP5F1D, SDF2L1, EEF1A2, HHAT, ERRFI1, COX4I1,
KEAP1, FADS1, B4GALT7, SOCS1, NFKBIL1, S100A11, SIPA1, TMEM132A, CIRBP, PDLIM7, MRTFA, CDKN2D, STMN3, SLC1A5, MRPL4, JDP2, FBXL15, EFNA2, SCAND1, ZMIZ1, PSMB8, ARHGEF2, FURIN, SMAD3, NFIL3,
TSC22D4, RNPEPL1, NFKB1, ID3, GPX1, AGPAT3, DBN1, SLC2A4RG, TYK2, RHOB, PLAU, CCDC86, ITPKA, SMPD3, AHRR, ARFRP1, RMI2, FANCA, GRK6, CLN3, PPIF, HELZ2, NOTCH1, EMC8, GPX4,
LITAF, EGFL7, PDGFB, EPS8L1, TMEM109, ADA, PDPK1, RGS14, PDLIM4, CBX7, NPPC, KLHDC9, CYTH2, SLC39A8, SEMA4A, PHLDB1, BCL3, PPP1R14B, GPC1, PEX10, PXDN, IRF8, PPAN, C2CD2L, AURKB,
GHDC, LNPEP, MANBA, STK11, ZNF513, ZSWIM8, LRIG1, PLPPR3, MRPL23, GPSM1, HMGCS2, CDKN1B, ESRRA, GADD45B, SPHK2, DRAP1, DECR1, MELTF, NSD1, PSMB9, TRMT112, NUCB1, ARHGAP45, DUSP12, RPS6KA4,
LAMB1, SBK1, CTSZ, LRP3, TSKU, IRF1, GRB7, RAB24, SNN, PFDN2, ISG15, SH2B1, TNFAIP3, SYNGR1, PTRHD1, F11R, PRNP, PRKCSH, BACH2, RASIP1, RPL18, ATG4D, VEGFA, CFL1, SLC25A28,
NOTCH2, CAMTA1, EIF3G, SPRED2, GKN1, UCKL1, PDE4A, PITX1, YDJC, RNASET2, ABCA7, ZNF512B, JOSD2, UQCR10, VCL, STAT1, EPRS1, FOXO1, HOOK1, MYL11, MRPS7, RAB3IL1, CDC37, HMBS, PLXNB1,
TLE5, ZMAT5, PLK1, LIF, PTGER4, SEC14L2, MAP3K8, POLD4, CTIF, STAT5A, STAT3, CPTP, ORAI3, ZFP90, SLC44A2, PRDM1, TRPM2, CXCL8, PKIG, CDKN1A, SLAMF7, OIP5, PMVK, MLF2, SHISA5,
CPEB4, LMAN2, PRXL2B, BRAT1, ISG20, MOSPD3, ATXN2L, SGF29, TSPAN14, PTK6, WNT4, FZR1, GIPC1, HHEX, GNB2, FUT1, SLC37A4, CAVIN1, IL6ST
